Organism: Macaca mulatta
Source: Gene Ontology annotations
Aspect: molecular function
Evidence codes: IBA biological aspect of ancestor; IEA electronic annotation

Genes annotated directly (4):
- GSTO1 (glutathione S-transferase omega 1): enables, IEA; IBA
- GSTO2 (glutathione S-transferase omega 2): enables, IEA; IBA
- CLIC1 (chloride intracellular channel 1): enables, IEA
- F6UJ19: enables, IBA; IEA

GO term: glutathione dehydrogenase (ascorbate) activity
Catalysis of the reaction: dehydroascorbate + 2 glutathione = L-ascorbate + glutathione disulfide.
Identifier: GO:0045174
Synonyms: dehydroascorbate reductase activity
Parent terms: is a glutathione disulfide oxidoreductase activity; is a antioxidant activity; is a oxidoreductase activity, acting on a sulfur group of donors, quinone or similar compound as acceptor
